Organism: Homo sapiens
Source: Enrichr library Rummagene kinases
Set type: gene sets mined from supplementary tables of open-access papers
Resource: https://rummagene.com/

Genes (36):
- ACKR3 (atypical chemokine receptor 3)
- ADSS1 (adenylosuccinate synthase 1)
- AGAP1 (ArfGAP with GTPase domain, ankyrin repeat and PH domain 1)
- ARFGEF3 (ARFGEF family member 3)
- CA5B (carbonic anhydrase 5B)
- CAVIN1 (caveolae associated protein 1)
- CCNL1 (cyclin L1)
- CLCNKA (chloride voltage-gated channel Ka)
- CLCNKB (chloride voltage-gated channel Kb)
- CLK1 (CDC like kinase 1)
- DUSP1 (dual specificity phosphatase 1)
- FAM117B (family with sequence similarity 117 member B)
- FNBP1 (formin binding protein 1)
- ITPKA (inositol-trisphosphate 3-kinase A)
- LGALS1 (galectin 1)
- MAGT1 (magnesium transporter 1)
- MAP2K1 (mitogen-activated protein kinase kinase 1)
- MIF (macrophage migration inhibitory factor)
- NRIP3 (nuclear receptor interacting protein 3)
- NUAK1 (NUAK family kinase 1)
- PGAM1 (phosphoglycerate mutase 1)
- PGAM4 (phosphoglycerate mutase family member 4)
- PIAS2 (protein inhibitor of activated STAT 2)
- PLAAT1 (phospholipase A and acyltransferase 1)
- PLOD2 (procollagen-lysine,2-oxoglutarate 5-dioxygenase 2)
- PPTC7 (protein phosphatase targeting COQ7)
- PRSS53 (serine protease 53)
- RASSF1 (Ras association domain family member 1)
- RDH13 (retinol dehydrogenase 13)
- SERPINE1 (serpin family E member 1)
- SLC35E1 (solute carrier family 35 member E1)
- SLC5A8 (solute carrier family 5 member 8)
- TICAM1 (TIR domain containing adaptor molecule 1)
- TMEM91 (transmembrane protein 91)
- TPI1 (triosephosphate isomerase 1)
- VKORC1 (vitamin K epoxide reductase complex subunit 1)

Set: PMC10265544-supplementary Table 1.pdf-3-CLK1 CLK1
Study: PMC10265544
